Phenotype: mononucleate vegetative cell with mislocalized septum and anucleate compartment
Species: Schizosaccharomyces pombe
Database: PomBase single-locus phenotype annotations
Description: A physical cellular phenotype observed in the vegetative growth phase of the life cycle in which a cell contains a single nucleus and an asymmetrically located septum. The septum divides the cell into two compartments, one of which contains the nucleus.
Identifier: FYPO:0007652
Synonyms: mononucleate cell with mislocalized septum and anucleate compartment during vegetative growth; mononucleate monoseptate vegetative cell with mislocalized septum and anucleate compartment; mononucleate vegetative cell with abnormal septum location and anucleate compartment; mononucleate vegetative cell with abnormal septum position and anucleate compartment; mononucleate vegetative cell with asymmetric septum and anucleate compartment; mononucleate vegetative cell with asymmetrically located septum and anucleate compartment
Parent terms: is a mislocalized septum during vegetative growth; is a mononucleate monoseptate vegetative cell with anucleate compartment
Child terms with annotated genes: inviable mononucleate vegetative cell with mislocalized septum and anucleate compartment (4)

Genes whose perturbation gives this phenotype (2):
- ppc89 (protein Ppc89): ppc89-L756P,I770V (amino_acid_mutation, Not assayed or wild type, microscopy) PMID:39471327; ppc89-4 (amino_acid_mutation, Not assayed or wild type, microscopy) PMID:39471327; ppc89(1-707) (partial_amino_acid_deletion, Not assayed or wild type, microscopy) PMID:39471327
- ubc11 (ubiquitin-conjugating enzyme E2-C Ubc11): ubcP4-140 (unknown, Not assayed or wild type, cell growth assay) PMID:11279037

Further genes annotated to more specific terms (4):
cwf15, cdc16, csc1, tbf1
